Organism: Homo sapiens
Source: TargetScan Human 7.2
Method: predicted from conserved seed matches in 3' UTRs; 8mer sites are usually the strongest, then 7mer-m8 and 7mer-A1

Predicted targets whose best site is 3comp (1):
UBTD2

Predicted targets whose best site is 7mer-a1 (115):
AIFM1 AKIRIN1 ANKS1A ANLN ARL5B B3GALT1 BMPR1A BPTF BTF3 C2orf72 CACNA1I CAST CBX5 CCND3 CCNYL1 CDK8 CHD9 CMPK1 CREBL2 CRK CXCL10 CYB561D1 DIAPH2 DNAAF9 DNAJA2
DNAJC16 DRC5 EFNB2 EIF4E ELL2 ENTREP2 ERLIN2 ESRP1 EXTL3 FAM135A FBXO33 FCHSD2 FHDC1 FKRP FOSL1 FOXP2 FRY FSTL1 G2E3 GAN GBA2 GJA9 GLCE HECTD1 HIPK3
HNRNPA1 IGF1 IGF1R ITPRIPL2 KANK1 KCNQ5 KIF1C KLHL26 KPNA3 LHX1 LPP LRRC58 LURAP1L MARCHF9 MIGA2 MMAB MOSMO MTMR11 NAA15 NCKAP1L NFE2L1 NKD1 NLRP1 OCRL PABIR1
PAM PARD6B PDAP1 PI4K2B PIK3C2A PLAGL1 PNRC2 PPFIA3 PPM1H PRR11 PTGR3 RAB35 RAPGEF2 RGP1 RTN4 RUBCNL SALL3 SEC24A SLC24A3 SMURF2 SOX5 SRSF10 STRN TENT2 THUMPD1
TMEM170B TMEM248 TNPO1 TRAK1 TSC22D2 VPS37C WNT2B XPO4 ZC3H11A ZC3H6 ZER1 ZNF367 ZNF423 ZNF629 ZNF697

Predicted targets whose best site is 7mer-m8 (981):
A4GNT, ABCF1, ABCF3, ABCG4, ABI2, ABL2, ABTB2, AC005003.1, AC005726.1, AC137932.3, AC174470.1, ACACB, ACOX1, ACSBG1, ACTR1A, ACVR2A, ACVR2B, ADAMTS13, ADAMTS18, ADAMTS5, ADAMTSL3, ADAP1, ADCY5, ADGRA2, ADGRL2,
ADNP2, ADRB2, AEBP2, AFF4, AGAP2-AS1, AGO4, AGPAT3, AHCYL2, AHNAK2, AKAP12, AL391421.1, ALAD, AMER1, AMIGO1, AMIGO3, AMMECR1, AMMECR1L, AMOT, AMOTL1, ANGEL1, ANKIB1, ANKRD33B, ANKRD34A, ANKRD40, ANO3,
AOC1, AP2A1, AP3M1, APC, APP, AREL1, ARFGAP2, ARHGAP17, ARHGAP18, ARHGAP26, ARHGAP35, ARHGAP42, ARHGAP5, ARHGDIA, ARHGEF39, ARIH1, ARL10, ARL3, ARMC12, ARMC5, ARMC8, ARMCX2, ARMH3, ARPP21, ARRDC4,
ASB6, ASB7, ASPNAT, ATF7IP2, ATG13, ATG14, ATG9A, ATP10B, ATP13A3, ATP1B4, ATP2B2, ATP6V1B2, ATXN1L, ATXN7L1, ATXN7L3, ATXN7L3B, AVEN, AVL9, AXIN2, B4GALNT3, BACE1, BACE2, BACH2, BAG4, BAG5,
BAZ2A, BCL11B, BCL2L2, BCL7A, BCR, BDNF, BEST4, BFAR, BHLHE41, BOLA3, BORCS6, BPIFA1, BRI3BP, BSDC1, BTG2, C11orf24, C11orf68, C15orf61, C1QL3, C2orf42, C8orf58, CAB39, CACNB1, CADM1, CALM1,
CALU, CAMKV, CAMSAP1, CARD10, CARM1, CASK, CASKIN1, CBLC, CBX6, CCDC178, CCDC28A, CCDC85C, CCDC88C, CCN4, CCNJL, CCNQ, CCNT2, CD163, CD164, CD180, CD69, CDC23, CDC25B, CDC27, CDC42EP2,
CDC6, CDK1, CDK12, CDK4, CDK6, CDKN2B, CDS2, CDX2, CENPBD1P, CEP55, CEP85L, CERS1, CERT1, CFAP73, CGNL1, CHD2, CHD5, CHD6, CHD7, CHIC1, CHORDC1, CHP1, CHPT1, CHRM3, CHRNE,
CIAPIN1, CINP, CLASP1, CLCN3, CLDN2, CLOCK, CLPB, CLSPN, CLUH, CMC1, CNIH2, CNIH3, CNKSR2, CNN1, CNTNAP1, COBLL1, COG3, COL12A1, COL24A1, COLGALT2, COP1, COPS2, COPS7B, CPD, CRACR2B,
CRAMP1, CRIM1, CRISPLD2, CRKL, CRTC3, CSDE1, CSF1, CSMD1, CSRNP1, CSRNP2, CTDSP2, CTIF, CTNNBIP1, CTNNBL1, CUL2, CX3CL1, CYB561, CYB5R4, CYGB, CYLD, DAB1, DACH1, DCAF5, DCUN1D1, DCUN1D4,
DCUN1D5, DDR1, DDX19B, DDX54, DEDD, DENND2C, DENND6A, DEPTOR, DGCR2, DHDDS, DHTKD1, DIAPH1, DICER1, DLL1, DLL4, DLST, DNAAF19, DNAJC5, DOLPP1, DPP8, DPY19L4, DRP2, DSEL, DYNC1I1, DYRK2,
DZIP1, E2F7, EBI3, EDA, EDAR, EDNRA, EEF1AKMT3, EGLN1, EGLN2, EIF2B5, EIF3A, EIF4B, EIF5A, EIF5A2, ELK4, ELL, ELMO2, ELP1, EML6, EMX1, EN2, ENAH, ENSG00000249967, ENSG00000256500, ENSG00000259171,
ENSG00000267618, ENTPD7, ENTREP3, EPB41L1, EPC1, EPHA1, ERC2, ERG28, ESF1, ESR2, ESRRA, ESRRG, ETV1, ETV3, EVI5, EXOC3L2, EXOC5, EZH1, FADS6, FAF1, FAM133B, FAM171A2, FAM199X, FASN, FASTK,
FAT3, FAT4, FBXL20, FBXO10, FBXO17, FBXO27, FERMT2, FGF1, FGF7, FGFR1, FHIP2A, FKBP1A, FKBP1C, FKBP5, FLT3, FMNL3, FNIP2, FOXO1, FRS2, FRYL, FSD1, FURIN, FYRD1, FZD4, FZD6,
G0S2, GABARAPL1, GABBR1, GABPA, GABRE, GADD45G, GALNT1, GALNT7, GAS2L3, GATA4, GATAD2A, GCC2, GDI2, GDPD5, GIGYF1, GIT1, GLUD1, GMPPB, GNA13, GNAQ, GOLT1B, GORASP2, GPATCH8, GPC6, GPN1,
GPN2, GPR153, GPSM3, GRAMD2A, GRAMD2B, GRB10, GRIN1, GRM7, GSE1, GSK3B, GSKIP, GTPBP1, HAPSTR1, HAS2, HCN1, HDGF, HEPHL1, HIGD1A, HMBOX1, HMGCR, HMGXB4, HNRNPA2B1, HOXA10, HOXA3, HOXC11,
HOXC8, HPCAL4, HPSE2, HS3ST3B1, HTR2A, IARS1, IDH3A, IGF2R, IL17RE, IL1RAPL1, IL2RB, ING2, INPP5J, INSR, IP6K1, IPPK, IRF2BP1, IRF2BPL, IRS1, ISOC1, IST1, ITGA10, ITGA2, JADE2, JARID2,
JOSD1, JPH1, KATNB1, KBTBD2, KCNAB1, KCNC2, KCNC4, KCNE4, KCNK15, KCNK7, KCTD1, KCTD8, KDR, KHNYN, KIAA0319L, KIAA0513, KIAA0586, KIAA1328, KIAA1549, KIF1B, KIF3B, KLC2, KLF7, KLHDC10, KLHL15,
KLHL18, KMT2C, KMT2D, KPNA1, KPNA4, KPNA5, KRAS, KREMEN2, KRTAP4-4, KSR1, LAMC1, LAMTOR3, LATS2, LCOR, LDLRAD4, LHFPL4, LHPP, LIMS1, LIN28A, LIN28B, LIN7A, LINC01973, LIPE, LITAF, LIX1L,
LMAN2, LMAN2L, LMO7, LRCH3, LRIG1, LRIG2, LRP1B, LRP2, LRP6, LRRC15, LRRFIP2, LRRN3, LTB, LTBP4, LUZP1, M6PR, MACC1, MAFK, MALSU1, MAMSTR, MAP1A, MAP2K3, MAP2K6, MAP3K21, MAP3K3,
MAP3K4, MAP3K9, MAP4, MAP7, MAPK1IP1L, MAPK8, MARCHF4, MARCHF5, MBD1, MBTPS2, MCF2L, MDN1, MED1, MED20, MFN2, MFRP, MICOS10, MIDEAS, MIF4GD, MINDY1, MINK1, MIPOL1, MKX, MLLT6, MMS19,
MN1, MOCS1, MPHOSPH9, MRAS, MSH5, MSL1, MT1A, MT1G, MT1H, MT2A, MTFR1L, MTMR4, MYADM, MYLK4, MYO1C, MYT1L, NAA25, NBR1, NCBP3, NCKAP1, NCOR2, NCS1, NDOR1, NFAM1, NFASC,
NFATC2, NFATC3, NFIC, NFRKB, NFS1, NHERF2, NLGN1, NOTCH2, NPAS3, NPEPPS, NPR3, NPY4R, NR2C2, NRARP, NRBP1, NRP2, NSF, NSG1, NUAK1, NUCKS1, NUDT5, NUP37, NXPE3, NXPH1, ODAPH,
OGT, OIP5, ONECUT2, OS9, OTOGL, OTX1, OXA1L, P2RY2, PABIR2, PABPC1L, PAG1, PAK2, PAK5, PANK1, PAPPA2, PAQR3, PAX2, PAX7, PBX3, PCDH1, PCDH17, PCGF5, PCM1, PCMT1, PDCD1,
PDCD11, PDCD4, PDCD6IP, PDE3B, PDHB, PDIA6, PDIK1L, PDK3, PDK4, PDLIM5, PDPR, PEDS1, PEDS1-UBE2V1, PELI2, PELP1, PEX5, PHACTR4, PHC3, PHF19, PHF20, PHF21A, PHIP, PHKG2, PHLDA3, PHLPP2,
PI4KB, PIAS1, PIAS2, PID1, PIEZO1, PIK3IP1, PIM1, PIM3, PIP4K2C, PITPNA, PITPNM3, PKDCC, PKIA, PLA2G15, PLCD1, PLD1, PLEKHH1, PLPP3, PLPPR2, PLRG1, PLXNA1, PLXNA2, PLXNB1, PLXNC1, PMM1,
PNISR, PODXL, POLE4, POLR1A, POLR3D, POM121C, POP4, POU3F2, PPAN-P2RY11, PPFIA2, PPIF, PPIG, PPIL4, PPIP5K2, PPM1A, PPM1E, PPM1K, PPM1L, PPP1R3F, PPP2R1A, PPP6C, PPT2, PRELP, PRKAB2, PRKCD,
PRKG1, PRPF38A, PRPH2, PRR15L, PRSS12, PRSS40B, PSMA5, PSME3, PTCH1, PTHLH, PTPRJ, PTPRM, PUF60, PURA, PURB, RAB11FIP5, RAB30, RAB37, RAB3D, RAB40A, RAB40AL, RAB4B, RAB9A, RABAC1, RAD23B,
RANBP3, RAP2C, RAPGEF1, RARB, RASEF, RASSF4, RASSF5, RASSF8, RBBP6, RBM12, RBM23, RBM24, RBPJ, RCOR3, RELN, RELT, RETREG2, RETREG3, RFFL, RFLNB, RFWD3, RGMA, RGPD4, RGPD6, RGPD8,
RHOBTB2, RIC8A, RICTOR, RIMS3, RLIM, RMND5B, RNF111, RNF125, RNF152, RNF183, RNF217, RNF24, RNF43, ROCK1, ROCK2, ROR1, RORA, RPP14, RPRD2, RPS6KA3, RRAGA, RSF1, RSPO2, RTL3, RUBCN,
RUNX1, RUNX1T1, RYBP, SALL4, SAMD4A, SCN1A, SCN2A, SCN3A, SCN4B, SCOC, SCUBE3, SDHAF4, SEH1L, SELENOI, SEMA3A, SEMA5B, SEPTIN11, SERBP1, SESN2, SESTD1, SETD3, SGIP1, SGMS2, SGSM2, SH2D2A,
SH3GL2, SHOC2, SHROOM3, SHROOM4, SIAH1, SIDT2, SIK1, SINHCAF, SIX5, SKOR1, SLC10A7, SLC15A4, SLC22A17, SLC23A3, SLC25A22, SLC35A4, SLC36A1, SLC38A7, SLC39A9, SLC41A2, SLC43A1, SLC4A8, SLC5A3, SLC6A4, SLC7A1,
SLC7A2, SLC9A6, SLC9A8, SLITRK1, SLITRK6, SMAD3, SMAD5, SMIM13, SMPD1, SMS, SMYD5, SNAP25, SNCG, SNX1, SNX11, SNX16, SNX33, SORT1, SOS2, SOWAHC, SOX6, SPATC1, SPOCD1, SPOCK3, SPRING1,
SPRY4, SPRYD3, SPSB4, SPTLC1, SRCAP, SRGAP1, SRP72, SRSF11, SSR1, SSTR3, STARD9, STK32A, STK38, STK40, STRADB, STRBP, STX17, STXBP1, STXBP3, SUCO, SUMO3, SUPT16H, SUSD1, SUSD6, SUZ12,
SVEP1, SWAP70, SYDE1, SYNDIG1, SYNJ1, SYNRG, SYPL1, SYT4, SYTL2, TAB3, TACC1, TADA2B, TAF15, TAF7L, TASP1, TBC1D19, TBC1D20, TBC1D9, TBL1XR1, TBPL1, TCAIM, TCF3, TEAD1, TERT, TET3,
TEX19, TFAP2D, TFRC, TGFBR3, TGIF2, TIMELESS, TIPIN, TLCD2, TLCD3B, TM7SF3, TMCC1, TMED8, TMEM121B, TMEM135, TMEM154, TMEM161B, TMEM250, TMEM255A, TMEM259, TMEM38A, TMEM87A, TMEM87B, TMPPE, TNFAIP1, TNIK,
TNMD, TOMM20, TP53INP1, TPD52L3, TRAF3, TRANK1, TRIM29, TRIM45, TRIM66, TRIM72, TRIP10, TRIP11, TRMT112, TSC1, TSC22D3, TSPAN5, TSPAN9, TTC14, TTL, TUBA1A, TUBA4A, TVP23B, TXLNG, TXN2, TXNDC17,
TXNIP, TYRO3, U2SURP, UBAP1, UBE2B, UBE2J1, UBE2Q1, UBE2QL1, UBE2V1, UBE2W, UBE4A, UBFD1, UBL3, UBR4, UBXN10, UCP2, UNC80, UNG, UQCC1, USP14, USP15, USP19, USP3, USP42, USP6NL,
VAMP1, VAMP7, VAMP8, VAT1, VAV2, VEZT, VMA21, VPS13B, VPS4A, VTA1, VTI1A, VTI1B, VWA7, WAPL, WDFY2, WDFY4, WDR37, WDR47, WDR82, WDTC1, WIF1, WWC1, WWP1, XPR1, YAP1,
YIF1B, YIPF6, YWHAH, YWHAQ, ZBTB10, ZBTB16, ZBTB33, ZBTB37, ZBTB43, ZBTB9, ZC2HC1A, ZC3H12B, ZCCHC2, ZCCHC3, ZDHHC14, ZFYVE27, ZHX1, ZKSCAN1, ZNF275, ZNF397, ZNF436, ZNF469, ZNF518B, ZNF532, ZNF609,
ZNF652, ZNF654, ZNF704, ZNF831, ZSWIM3, ZYX

Predicted targets whose best site is 8mer (425):
A1CF, AC068987.1, ACSL4, ACTR2, ADAMTS3, ADGRL1, ADORA2A, AGO1, AGO3, AK4, AKAP11, AKT3, ALOX12, ALX4, ANKRD13B, ANXA11, AP2B1, APLN, AQP11, ARHGAP20, ARL2, ARPP19, ASH1L, ATF6, ATP7A,
ATXN2, ATXN7L2, B4GALT1, BCL2, BCL9L, BICD1, BTAF1, BTLA, BTN1A1, BTRC, BZW1, C1orf21, CA8, CACNA1E, CACNA2D1, CACUL1, CAPN6, CAPRIN1, CAPZA2, CASR, CBFA2T3, CBX2, CBX4, CC2D1B, CCDC6,
CCND1, CCND2, CCNE1, CD28, CD2AP, CDC14A, CDC25A, CDC37L1, CDC42SE2, CDCA2, CDCA4, CDK17, CDK5R1, CDV3, CFAP45, CHAC1, CHEK1, CIDEB, CLCN4, CLCN5, CLDN12, CNKSR3, CNNM2, CNOT6L, CPEB2,
CPEB3, CREBRF, CTDSPL, CYP26B1, DCAF10, DCAF7, DCP1A, DCTN5, DDX3X, DDX3Y, DENND4A, DESI1, DIXDC1, DLGAP2, DMTF1, DNAJB4, DPH5, DYNC1LI2, DYNLL2, DYRK1B, E2F3, EED, EIF3M, ELMOD1, ELOVL6,
EMC4, ENSG00000258465, ENTPD5, EPB41L4B, EPHA7, ESRP2, ETNK1, EYA1, EYA4, FAM110C, FAM81A, FAM91A1, FANCB, FBXO21, FBXW7, FGF18, FGF2, FGF9, FICD, FNDC3B, FNTA, FOSL2, FOXK1, FP15737, FUBP1,
GALNT13, GAREM1, GCNT4, GHR, GLS2, GNA12, GNAI3, GOLGA1, GPR174, GPR63, GPRIN3, GSTCD, HCFC2, HECTD4, HELZ, HIPK2, HMGA1, HMGA2, HSPA4L, HSPE1-MOB4, HSPG2, HTR4, IHH, IKBKB, IL10RA,
IPO7, IPO9, IRAK2, ISLR, ISM2, ITPRIPL1, JMJD1C, KATNAL1, KATNBL1, KCNJ2, KCNK10, KCNN4, KDSR, KIF21A, KIF23, KIF5A, KIF5C, KLHDC8B, KMT2A, LARGE2, LARP1B, LHX4, LINC01565, LMTK1, LONRF3,
LRRK1, LSM11, LURAP1, MAP2K1, MBNL2, MED26, MEOX2, MGAT4A, MIB1, MIGA1, MINDY2, MKNK1, MMP24, MNT, MOB3B, MOB4, MON1B, MTMR3, MYB, MYBL1, MYEF2, MYLK, MYO5A, N4BP1, NAPEPLD,
NAPG, NAV1, NBEAL1, NDP, NEBL, NECTIN1, NEK10, NEK9, NF1, NHLRC2, NISCH, NMNAT2, NOL4L, NOS1, NRN1, NUFIP2, NUP210, NUP50, NYNRIN, OMG, OTUD4, PAFAH1B1, PAFAH1B2, PAPPA, PCDHA1,
PCDHA10, PCDHA11, PCDHA12, PCDHA13, PCDHA2, PCDHA3, PCDHA4, PCDHA5, PCDHA6, PCDHA7, PCDHA8, PCDHA9, PCDHAC1, PCDHAC2, PCSK5, PDZD8, PEX13, PGM2L1, PHACTR2, PHKA1, PIK3R1, PIP4P1, PIP4P2, PISD, PLAG1,
PLEKHA1, PLEKHA5, PLPP1, PLSCR4, PLXNA4, PNPLA6, POLR3F, POU2F1, PPM1D, PPP1R11, PPP2R1B, PPP2R5C, PPP6R3, PRDM4, PRKAR2A, PRRC2C, PSAT1, PSKH1, PSMD7, PTGFR, PTH, PTPN3, PTPN4, PTPRD, PTPRR,
PWWP2B, QKI, RAB10, RAB11FIP1, RAB11FIP2, RAB9B, RAF1, RASGEF1B, RBM6, RBMS1, RECK, RET, RFX3, RIC1, RIMKLB, RIPOR2, RNF138, RNF14, RNF144B, RNF213, RORB, RPL14, RPS6KA6, RREB1, RS1,
RSBN1, RSPO3, SALL1, SBNO1, SCAI, SCN8A, SEC31B, SEL1L3, SEMA3D, SEMA6D, SENP5, SEPTIN2, SESN1, SETD1B, SETD6, SFXN2, SGK1, SH3BGRL2, SIPA1L2, SIRT4, SIT1, SKI, SKIL, SLC12A2, SLC20A2,
SLC25A37, SLC2A13, SLC2A14, SLC2A3, SLC35G1, SLC39A10, SLC4A4, SLC4A7, SLC6A11, SLIT2, SMAD7, SMURF1, SNIP1, SNRK, SOBP, SOCS5, SOCS6, SPAG7, SPEN, SPRED1, SPRTN, SPRY3, SPTBN2, SREK1, SRPK1,
SRPRA, ST8SIA3, STAG1, STK33, STOX2, STXBP5, STYX, SYDE2, SYS1, SYT10, SYT3, TAOK1, TBP, TBX18, TENM2, TFCP2L1, TLE4, TLK1, TLL1, TMC7, TMEM100, TMEM178B, TMEM74B, TNFSF13B, TNRC6B,
TOGARAM1, TPT1, TRABD2B, TRAM1, TRPM3, TSPYL2, UBE2K, UBE4B, UBN2, UBQLNL, UBR3, UHMK1, UNC13A, UNC5B, USP12, USP25, USP31, USP44, VAPB, VEGFA, VWC2L, WASL, WBP11, WEE1, WIPI2,
WNK3, WNT10B, WNT3A, WNT4, WNT7A, XKR4, XPO7, YOD1, YRDC, YTHDC1, ZBTB20, ZBTB34, ZBTB39, ZBTB44, ZBTB46, ZFHX3, ZFHX4, ZHX3, ZMAT3, ZMYM2, ZNF362, ZNF449, ZNF622, ZNRF2, ZNRF3

microRNA family: miR-15-5p/16-5p/195-5p/424-5p/497-5p
